Organism: Caenorhabditis elegans
Source: Alliance of Genome Resources disease annotations
Evidence codes: IEA electronic annotation

Associated genes (2):
- ptc-1 (Protein patched homolog 1;SSD domain-containing protein): implicated via orthology, IEA based on PTCH1 (Hsa)
- ptc-3 (Protein patched homolog 3): implicated via orthology, IEA based on PTCH1 (Hsa)

Disease: nevoid basal cell carcinoma syndrome 1
A nevoid basal cell carcinoma syndrome that has material basis in heterozygous mutation in the PTCH1 gene on chromosome 9q22.
Identifier: DOID:0070365
Synonyms: basal cell nevus syndrome 1; BCNS1
Parent terms: is a autosomal dominant disease; is a nevoid basal cell carcinoma syndrome
